# CUUUCUG

Organism: Arabidopsis thaliana
Source: miEAA, miRBase Seed family mature

microRNAs (1):
ath-miR2934-5p
